Structure: AINL
Species: Caenorhabditis elegans
Database: WormBase anatomy annotations
Description: Ring interneuron
Identifier: WBbt:0003967
Parent terms: is a lateral ganglion left neuron; is a head neuron; is a AIN; is a embryonic cell

Genes expressed here (30):
- nhr-67 (Nuclear hormone receptor family member nhr-67): WBPaper00035106 | enriched, WBPaper00061340; WBPaper00065841
- cho-1 (High-affinity choline transporter 1): WBPaper00049020; WBPaper00060815
- unc-17 (Vesicular acetylcholine transporter unc-17): WBPaper00049020
- nssp-62 (Neuropeptide-Like Protein): enriched, WBPaper00061340; WBPaper00065841 | uncertain, WBPaper00035424
- ttx-3 (LIM/homeobox protein ttx-3): WBPaper00044605; WBPaper00060123 | enriched, WBPaper00061340; WBPaper00065841
- unc-8 (Degenerin unc-8): WBPaper00060815
- ceh-10 (Homeobox protein ceh-10): WBPaper00002186
- xdh-1 (xanthine dehydrogenase): WBPaper00059258
- grk-2 (G protein-coupled receptor kinase 2): WBPaper00053144
- lin-41 (Protein lin-41): WBPaper00061922
- ins-1 (Insulin-like peptide INSL5): WBPaper00062350 | enriched, WBPaper00061340; WBPaper00065841
- ceh-30 (Homeobox protein ceh-30): WBPaper00060123 | enriched, WBPaper00061340
- mbr-1 (Mblk-1-related factor 1): WBPaper00026753; WBPaper00060815 | enriched, WBPaper00061340; WBPaper00065841
- flp-19 (WANQVRF-amide): WBPaper00024197; WBPaper00060815 | enriched, WBPaper00065841
- unc-42 (Homeobox protein unc-42): WBPaper00003555
- gpa-11 (Guanine nucleotide-binding protein alpha-11 subunit): uncertain, WBPaper00060815
- nlp-3 (Neuropeptide-Like Protein): WBPaper00056096
- unc-103 (Cyclic nucleotide-binding domain-containing protein;Potassium voltage-gated channel unc-103): WBPaper00005799; WBPaper00027020
- exc-7 (RRM domain-containing protein): WBPaper00058767
- tab-1 (Homeobox domain-containing protein): WBPaper00060123 | enriched, WBPaper00061340; WBPaper00065841
- cam-1 (Tyrosine-protein kinase receptor cam-1): WBPaper00003851 | enriched, WBPaper00065841
- unc-47 (Vesicular GABA transporter): WBPaper00050266
- srg-14 (Serpentine receptor class gamma-14): WBPaper00053510
- lgc-38 (Gamma-aminobutyric acid receptor subunit beta): WBPaper00050266 | enriched, WBPaper00061340
- che-7 (Innexin): WBPaper00034741 | enriched, WBPaper00065841
- rig-5 (Ig-like domain-containing protein): uncertain, WBPaper00033047
- srh-277 (Serpentine Receptor, class H): WBPaper00053510
- sox-2 (HMG box domain-containing protein;Transcription factor sox-2): WBPaper00047042; WBPaper00048517 | enriched, WBPaper00061340
- eat-4 (Major facilitator superfamily (MFS) profile domain-containing protein;putative vesicular glutamate transporter eat-4): uncertain, WBPaper00003349
- zag-1 (Zinc finger E-box-binding homeobox protein zag-1): WBPaper00055360; WBPaper00060123

Genes expressed here: WBPaper00033047 (4):
ncam-1, rig-1, syg-1, wrk-1

Genes expressed here: WBPaper00034741 (4):
inx-17, inx-8, unc-7, unc-9

Genes expressed here: WBPaper00060123 (13):
- ceh-89 (Homeodomain-only protein)
- ceh-48 (One cut domain family member)
- ceh-38 (Homeobox protein ceh-38;One cut domain family member)
- ceh-74 (Homeobox domain-containing protein)
- ceh-21 (Homeobox protein ceh-21)
- ceh-18 (Homeobox protein ceh-18;POU domain protein)
- ceh-41 (Homeobox domain-containing protein)
- ceh-88 (Homeobox domain-containing protein)
- ceh-39 (Homeobox protein ceh-39)
- ceh-82 (Homeobox domain-containing protein)
- ceh-58 (Homeobox domain-containing protein)
- ceh-100 (Homeobox domain-containing protein)
- ceh-44 (Homeobox protein cut-like ceh-44)

Genes expressed here: enriched, WBPaper00061340 (233):
F22F4.4, H01G02.3, lgc-39, F19G12.11, sng-1, nhr-125, nhr-1, sulp-2, T12A7.2, ipp-5, gpc-2, qui-1, dmsr-6, his-41, W10G6.6, asp-14, kqt-2, sad-1, tbc-7, Y57G11C.22, math-26, cdh-9, rga-8, F18E9.1, F28E10.1,
gtnt-15, ric-19, ccdc-149, nspe-1, F47B8.2, shw-1, tpan-1, C14A11.2, W04A8.4, sdz-18, flcn-1, F44E2.10, pde-3, kola-5, npr-13, C04C3.6, ric-4, elt-6, casy-1, inx-19, efn-2, acr-12, pkc-1, tag-180, F33D11.16,
M03C11.1, ubh-2, abts-1, F25D1.5, mec-3, W02D9.4, lec-3, glb-24, F21F3.6, K08E7.6, F38B6.6, par-4, col-8, rab-39, egl-3, T14B4.9, R74.8, grl-20, ceh-43, C50F4.6, igcm-4, vhp-1, T02G5.15, F53C3.5, idpp-3,
T14B4.8, ZC443.2, D2007.2, Y73F8A.5, F15D4.6, fbl-1, F46C3.7, hot-4, F37D6.4, tent-5, Y54E10BL.3, tmyb-1, T10B5.4, F13E9.11, ubh-1, kmo-2, F10E7.9, fmo-1, dhs-17, cab-1, kal-1, vab-8, lact-1, ser-4, gpr-158,
gba-1, ida-1, ZC443.4, F56F10.2, dsl-1, sol-2, sri-32, mdl-1, Y37E11B.7, fmi-1, F29A7.4, par-5, ZK185.1, spe-51, W06F12.3, shk-1, pqn-18, K09E9.3, madf-1, nfki-1, srx-45, mpz-1, F30F8.5, acc-4, Y17G7B.22,
jkk-1, shw-3, Y60A3A.25, marc-4, cccp-1, glb-13, R05H5.3, fox-1, rcan-1, usp-3, srh-287, T08D10.4, C40H1.8, daf-16, jnk-1, T16G1.18, dmd-10, Y54G2A.32, kcc-2, ephx-1, T02E1.8, eol-1, hot-2, tsp-7, C33D9.3,
C35E7.4, sue-1, W01A11.7, lon-2, pbo-5, Y102A11A.3, his-35, F56A8.8, gtnt-38, Y48G8AL.16, ZK673.5, fbxa-141, mrp-6, nhr-15, C14A11.5, W05B10.6, Y54G11A.14, R11E3.19, cah-1, C55C3.8, Y13C8A.1, F53C3.4, math-15, cbs-2, tnc-2,
his-37, F35D2.3, F58D5.9, kcnl-4, H35B03.1, rab-19, T04F8.3, C05E11.3, C25B8.8, F52C12.2, F46G10.2, twk-40, trpa-2, grd-2, T24H10.4, cysl-1, rga-6, C18F10.7, F32B5.2, mgl-1, cah-6, nrsn-1, sbt-1, gtnt-27, coa-1,
kvs-3, arrd-18, F19G12.3, sipa-1, lsy-27, calf-1, srab-4, prhg-1, max-1, srz-42, iglr-3, pghm-1, W06D11.2, Y106G6G.2, slc-17.1, M7.8, B0207.10, egl-21, C26D10.6, F46C5.2, Y50D4A.6, sax-7, T19D12.6, unc-53, nssp-60,
snf-1, Y50D4A.5, cnt-2, C25E10.8, F53C3.6, nhr-121, T14B4.3, ptb-1

Genes expressed here: enriched, WBPaper00061340; WBPaper00065841 (57):
- nep-26 (Neprilysin)
- sphr-1 (G-protein coupled receptors family 1 profile domain-containing protein)
- npr-16 (G-protein coupled receptors family 1 profile domain-containing protein)
- Y116F11A.6 (CARD domain-containing protein)
- nlp-11 (Neuropeptide-like peptide 11)
- C10E2.5 (Inner membrane protein)
- R11F4.2 (G-protein coupled receptors family 1 profile domain-containing protein)
- T22F3.10 (Major facilitator superfamily (MFS) profile domain-containing protein)
- Y38H6A.5 (Activin_recp domain-containing protein;UPAR/Ly6 domain-containing protein)
- npr-29 (putative G-protein coupled receptor npr-29)
- F46C5.4 (uncharacterized protein)
- srbc-33 (Serpentine Receptor, class BC (Class B-like))
- tsp-20 (Tetraspanin)
- tyra-3 (G-protein coupled receptors family 1 profile domain-containing protein)
- nssp-3 (Neuropeptide-Like Protein)
- nlp-1 (Neuropeptide-like protein 1)
- ZK1320.5 (uncharacterized protein)
- hot-3 (Homolog of Odr-2 (Two))
- C37C3.11 (DUF2975 domain-containing protein)
- F56A11.4 (G-protein coupled receptors family 1 profile domain-containing protein)
- Y116F11A.3 (Saposin B-type domain-containing protein)
- ZK185.2 (SLC41A/MgtE integral membrane domain-containing protein)
- Y57A10C.9 (G_PROTEIN_RECEP_F1_2 domain-containing protein)
- ast-1 (Transcription factor ast-1)
- nep-21 (Neprilysin-2;Neprilysin-21)
- K07D4.4 (Neuropeptide-Like Protein)
- Y7A5A.13 (uncharacterized protein)
- ceh-62 (Homeobox protein ceh-62)
- H10D18.5 (DUF7153 domain-containing protein)
- T19D7.5 (uncharacterized protein)
- glb-7 (Globin domain-containing protein)
- nssp-30 (AAI domain-containing protein)
- sprr-1 (G-protein coupled receptors family 1 profile domain-containing protein)
- nlp-35 (Neuropeptide-Like Protein)
- T10G3.8 (Cyclin-dependent kinase inhibitor)
- mihp-2 (Neuropeptide CCHamide-1)
- nssp-24 (Neuropeptide-Like Protein)
- daf-38 (G-protein coupled receptor daf-38)
- frpr-3 (G-protein coupled receptors family 1 profile domain-containing protein)
- srx-2 (7TM GPCR serpentine receptor class x (Srx) domain-containing protein)
- ins-17 (Insulin-like peptide 17)
- nssp-51 (Neuropeptide-Like Protein)
- twk-3 (Potassium channel domain-containing protein)
- sre-4 (Serpentine Receptor, class E (Epsilon))
- sto-5 (Band 7 domain-containing protein)
- nssp-6 (FIP (Fungus-Induced Protein) Related)
- gfrl-1 (GDNF/GAS1 domain-containing protein)
- npr-44 (G-protein coupled receptors family 1 profile domain-containing protein)
- ser-3 (G-protein coupled receptors family 1 profile domain-containing protein)
- C34B4.3 (G_PROTEIN_RECEP_F1_2 domain-containing protein)
- Y57G11C.46 (Serpentine Receptor, class T)
- nlp-80 (Neuropeptide-Like Protein)
- F46C5.7 (uncharacterized protein)
- ZC13.10 (MARVEL domain-containing protein)
- Y43F8B.20 (T20D4.11-like domain-containing protein)
- Y62H9A.14 (CIA30 domain-containing protein)
- B0198.2 (Transmembrane protein 196)

Genes expressed here: enriched, WBPaper00065841 (134):
acl-12, ador-1, B0207.2, bre-2, bus-1, C02G6.1, C05C9.2, C08E8.4, C12D5.4, C15H9.3, C23H3.9, C23H5.8, C30H6.5, C34F6.11, C35E7.2, C40H5.2, C48B4.3, C50B8.5, C50E3.6, cal-8, cbn-1, CD4.1, ceh-5, ckr-1, D1014.13,
D1014.2, daf-28, dct-12, del-4, dmsr-3, dmsr-4, EGAP5.1, egl-6, exp-2, F12F3.7, F14D7.4, F15A4.5, F15H10.8, F20A1.4, F23G4.1, F35H12.6, F38E11.6, F41F3.3, F46A8.13, F52H2.15, F55G7.1, F58F12.3, F59B8.1, flp-32, flp-34,
frpr-11, frpr-12, frpr-16, frpr-5, frpr-6, gnrr-2, gnrr-5, gpa-14, H03E18.2, hbl-1, hizr-1, ins-28, K02E10.7, K07H8.5, klu-2, lgc-10, lgc-35, lgc-4, lgc-54, linc-94, mrps-26, nhr-158, nhr-243, nhr-91, nlp-47,
nmur-3, npr-15, npr-17, npr-2, npr-26, npr-27, npr-3, npr-32, npr-4, npr-7, nssp-12, nssp-15, nssp-58, ntr-1, phf-32, plg-1, ppm-1.H, R07A4.2, R10H10.4, R12G8.1, R13H4.7, scd-2, seb-3, snt-7, soc-1,
sqr-1, sra-10, srb-2, srb-3, srd-32, srd-33, srd-49, sre-14, sre-22, sre-46, srh-163, srh-184, srh-68, srsx-19, srsx-20, sru-47, srw-88, srx-41, sta-1, T03G11.10, T10G3.1, T22F3.11, T25B9.3, trk-1, ttc-39B,
txdc-12.1, unc-77, wee-1.1, Y48G8AR.2, Y48G8AR.3, Y54G2A.16, ZC266.1, ZC404.15, ZK863.1
